Organism: Homo sapiens
Source: Harmonizome dataset COMPARTMENTS Text-mining Protein Localization Evidence Scores
Set type: cellular component
Association: protein-cellular component associations from automated text-mining of biomedical literature
Measurement: association by text-mining

Genes (9):
- BAZ2A (bromodomain adjacent to zinc finger domain 2A)
- TTF1 (transcription termination factor 1)
- SUV39H1 (SUV39H1 histone lysine methyltransferase)
- MACROH2A1 (macroH2A.1 histone)
- DNMT3B (DNA methyltransferase 3 beta)
- SIRT1 (sirtuin 1)
- SMARCA5 (SNF2 related chromatin remodeling ATPase 5)
- CHD4 (chromodomain helicase DNA binding protein 4)
- PARP1 (poly(ADP-ribose) polymerase 1)

Set: norc complex
An ISWI complex that contains an ATPase subunit of the ISWI family (specifically SNF2H in mammals, which contain two ISWI homologs) and a Tip5 homolog. In mammals, NoRC is involved in regulation of transcription from RNAP I and RNA polymerase III promoters. (Gene Ontology, GO_0090536)
